Organism: Caenorhabditis elegans
Source: TransmiR v3, literature

Activated microRNAs (2):
- cel-mir-76: PMID 18794350
- cel-mir-84: PMID 18794350

Transcription factor: nhr-43 (Nuclear hormone receptor family member nhr-43)
